# Dlk1

Organism: Mus musculus
Source: miEAA, NPInter mature

microRNAs (12):
- mmu-miR-362-5p
- mmu-miR-500-3p
- mmu-miR-501-3p
- mmu-miR-7a-5p
- mmu-miR-299a-5p
- mmu-miR-299b-3p
- mmu-miR-652-3p
- mmu-miR-7b-5p
- mmu-miR-18a-5p
- mmu-miR-329-3p
- mmu-miR-665-3p
- mmu-miR-376b-3p
